centronuclear myopathy X-linked
Xenopus tropicalis, Alliance of Genome Resources disease annotations

A centronuclear myopathy that has material basis in X-linked inheritance of mutations in MTM1 on Xq28.

Identifier: DOID:0111225
Synonyms: CNMX; MTMX; XLCNM; X-linked myotubular myopathies; X-linked myotubular myopathy; XLMTM
Parent terms: is a centronuclear myopathy; is a congenital structural myopathy
Evidence codes: IEA electronic annotation

Associated genes (11):
- XB5960519 (uncharacterized XB5960519): implicated via orthology, IEA based on YMR1 (Sce)
- mtmr7 (myotubularin related protein 7): implicated via orthology, IEA based on YMR1 (Sce)
- mtm1 (myotubularin 1): implicated via orthology, IEA based on MTM1 (Hsa), YMR1 (Sce), mtm (Dme), mtm1 (Dre)
- LOC101731584 (myotubularin-related protein 2): implicated via orthology, IEA based on mtm (Dme)
- mtmr2 (myotubularin related protein 2): implicated via orthology, IEA based on YMR1 (Sce), mtm (Dme)
- mtmr9 (myotubularin related protein 9): implicated via orthology, IEA based on YMR1 (Sce)
- mtmr8 (myotubularin related protein 8): implicated via orthology, IEA based on YMR1 (Sce)
- mtmr1 (myotubularin related protein 1): implicated via orthology, IEA based on YMR1 (Sce), mtm (Dme)
- mtmr4 (myotubularin related protein 4): implicated via orthology, IEA based on YMR1 (Sce)
- mtmr3 (myotubularin related protein 3): implicated via orthology, IEA based on YMR1 (Sce)
- mtmr6 (myotubularin related protein 6): implicated via orthology, IEA based on YMR1 (Sce)
